Memory B cell, Lymph, Lymphoma
Homo sapiens, CellMarker 2.0

Cell Ontology: CL:0000787
Papers: Lymphoma Heterogeneity Unraveled by Single-Cell Transcriptomics. Frontiers in immunology 2021 (PMID 33732232)
Tissue: Lymph
Condition: Lymphoma

Marker genes (1):
- CCR6 (C-C motif chemokine receptor 6): review (PMID 33732232)
